Gene list: 15531917-Table1
Species: Homo sapiens
Database: Harmonizome dataset GeneSigDB Published Gene Signatures
Study: PMID:15531917
Link: http://genesigdb.org/genesigdb/signaturedetail.jsp?signatureId=15531917-Table1
Set type: PubMedID
Association: gene-PubMedID associations by PubMedID of publication reporting gene signature
Measurement: association by data aggregation

Genes (58):
AGT, ALCAM, APOE, BIRC5, BMP7, BUB3, CDH1, CDH6, CDK1, COL4A1, COL4A2, COL5A1, COL5A2, CRABP2, CX3CL1, DAB2, DDR2, DLK1, DPEP1, EFNB3, EZH2, FRZB, FZD1, GATA3, GPC4,
HDGF, HOXA1, HOXA9, HOXD9, IGF1, IGF1R, IGF2, INHBA, ITGA2, KLF10, LETM1, LHX1, MEOX1, MYC, MYCN, NCAM1, NCAM2, NGFR, NSD2, PDGFA, RARG, RUNX3, SDC1, SET, SLC43A3,
STMN1, TGFA, TGFBR2, TGFBR3, THBS1, TIMP3, VCAN, VEGFA
